Organism: Homo sapiens
Source: miEAA, GO Annotations indirect mature

microRNAs (528):
hsa-miR-4723-5p, hsa-miR-30e-3p, hsa-miR-19b-3p, hsa-miR-5581-3p, hsa-miR-613, hsa-miR-1908-3p, hsa-miR-16-5p, hsa-miR-484, hsa-miR-412-3p, hsa-miR-4728-5p, hsa-miR-4700-5p, hsa-miR-3191-5p, hsa-miR-548s, hsa-miR-548o-5p, hsa-miR-4723-3p, hsa-miR-4484, hsa-miR-6888-3p, hsa-miR-146b-5p, hsa-miR-197-5p, hsa-miR-374b-5p, hsa-miR-4668-3p, hsa-miR-548a-3p, hsa-miR-877-5p, hsa-miR-6515-3p, hsa-miR-3666,
hsa-miR-6763-5p, hsa-miR-185-5p, hsa-miR-6715a-3p, hsa-miR-4649-3p, hsa-miR-548t-3p, hsa-miR-744-5p, hsa-miR-101-3p, hsa-miR-548o-3p, hsa-miR-302d-5p, hsa-miR-423-3p, hsa-miR-429, hsa-miR-497-3p, hsa-miR-1302, hsa-miR-7703, hsa-miR-193b-3p, hsa-miR-4795-5p, hsa-miR-583, hsa-miR-1229-5p, hsa-miR-6881-3p, hsa-miR-6866-3p, hsa-miR-663a, hsa-miR-888-5p, hsa-miR-4280, hsa-miR-135b-5p, hsa-miR-6797-5p,
hsa-miR-20a-3p, hsa-miR-206, hsa-miR-450b-5p, hsa-miR-3150a-3p, hsa-miR-766-5p, hsa-miR-15a-5p, hsa-miR-5698, hsa-miR-557, hsa-miR-3132, hsa-miR-105-5p, hsa-miR-6895-3p, hsa-miR-143-3p, hsa-miR-4311, hsa-miR-367-3p, hsa-miR-378f, hsa-miR-29c-3p, hsa-miR-624-3p, hsa-miR-365b-3p, hsa-miR-548y, hsa-miR-20a-5p, hsa-miR-10b-5p, hsa-miR-103a-3p, hsa-miR-4735-5p, hsa-miR-133b, hsa-miR-378a-3p,
hsa-miR-6499-3p, hsa-miR-548c-5p, hsa-miR-548as-3p, hsa-miR-3183, hsa-miR-6883-5p, hsa-miR-192-5p, hsa-miR-8485, hsa-miR-4439, hsa-miR-6511a-5p, hsa-miR-940, hsa-miR-548aa, hsa-miR-6129, hsa-miR-190a-3p, hsa-miR-222-3p, hsa-miR-5693, hsa-miR-4301, hsa-miR-196b-5p, hsa-miR-4784, hsa-miR-3672, hsa-miR-4524b-5p, hsa-miR-551b-5p, hsa-miR-6502-3p, hsa-miR-3126-5p, hsa-miR-326, hsa-miR-4667-5p,
hsa-miR-330-3p, hsa-miR-3190-5p, hsa-miR-6514-3p, hsa-miR-769-5p, hsa-miR-765, hsa-miR-298, hsa-miR-6749-3p, hsa-miR-302d-3p, hsa-miR-944, hsa-miR-574-5p, hsa-miR-6833-3p, hsa-miR-497-5p, hsa-miR-593-3p, hsa-miR-5580-5p, hsa-miR-3189-5p, hsa-miR-4757-3p, hsa-miR-1827, hsa-miR-5690, hsa-miR-6800-3p, hsa-miR-4644, hsa-miR-4689, hsa-miR-7854-3p, hsa-miR-328-3p, hsa-miR-5093, hsa-miR-548at-3p,
hsa-miR-93-5p, hsa-miR-548ak, hsa-miR-152-3p, hsa-miR-30e-5p, hsa-miR-522-3p, hsa-miR-4803, hsa-miR-6838-5p, hsa-miR-340-5p, hsa-miR-6894-5p, hsa-miR-6780a-3p, hsa-miR-1266-5p, hsa-let-7c-3p, hsa-miR-6840-3p, hsa-miR-500a-3p, hsa-miR-708-5p, hsa-miR-31-3p, hsa-miR-4775, hsa-miR-185-3p, hsa-miR-545-5p, hsa-miR-6864-3p, hsa-miR-6792-3p, hsa-miR-6794-5p, hsa-miR-329-3p, hsa-miR-548au-5p, hsa-miR-490-5p,
hsa-let-7b-5p, hsa-miR-548aj-5p, hsa-miR-3664-3p, hsa-miR-4510, hsa-miR-6768-5p, hsa-miR-6764-5p, hsa-miR-6809-3p, hsa-miR-378b, hsa-miR-4698, hsa-miR-10a-5p, hsa-miR-421, hsa-miR-548ay-5p, hsa-miR-548x-5p, hsa-miR-6865-3p, hsa-miR-3135b, hsa-miR-3680-3p, hsa-miR-4747-5p, hsa-miR-451a, hsa-miR-26b-5p, hsa-miR-184, hsa-miR-654-3p, hsa-miR-424-3p, hsa-miR-4756-5p, hsa-miR-655-3p, hsa-miR-6857-3p,
hsa-miR-4731-5p, hsa-miR-433-3p, hsa-miR-200b-3p, hsa-miR-6849-3p, hsa-miR-29a-3p, hsa-miR-6715b-3p, hsa-miR-548ad-3p, hsa-miR-548ar-3p, hsa-miR-6733-3p, hsa-miR-3120-3p, hsa-miR-1910-3p, hsa-miR-579-3p, hsa-miR-1915-3p, hsa-miR-371b-5p, hsa-miR-665, hsa-miR-590-5p, hsa-miR-3155a, hsa-miR-7154-3p, hsa-miR-107, hsa-miR-4695-5p, hsa-miR-5192, hsa-miR-558, hsa-miR-500a-5p, hsa-miR-494-3p, hsa-miR-664a-3p,
hsa-miR-6134, hsa-miR-548b-5p, hsa-miR-409-3p, hsa-miR-374a-5p, hsa-miR-505-3p, hsa-miR-365a-3p, hsa-miR-3121-3p, hsa-let-7a-2-3p, hsa-miR-4739, hsa-let-7a-5p, hsa-miR-130b-5p, hsa-miR-1277-5p, hsa-miR-410-3p, hsa-miR-454-3p, hsa-miR-6875-5p, hsa-miR-155-5p, hsa-miR-211-5p, hsa-miR-660-3p, hsa-miR-96-5p, hsa-let-7g-3p, hsa-miR-1185-5p, hsa-miR-4648, hsa-miR-30c-5p, hsa-miR-1249-5p, hsa-miR-144-3p,
hsa-miR-100-5p, hsa-miR-548ab, hsa-miR-432-5p, hsa-miR-7106-5p, hsa-miR-3926, hsa-miR-214-5p, hsa-miR-5007-5p, hsa-miR-2054, hsa-miR-1305, hsa-miR-32-5p, hsa-miR-3163, hsa-miR-140-3p, hsa-miR-4697-3p, hsa-miR-34a-5p, hsa-miR-149-3p, hsa-miR-3665, hsa-miR-6770-3p, hsa-miR-5688, hsa-miR-4786-5p, hsa-miR-130a-3p, hsa-miR-192-3p, hsa-miR-548ae-5p, hsa-miR-3202, hsa-miR-542-3p, hsa-miR-3160-3p,
hsa-miR-625-3p, hsa-miR-4691-5p, hsa-miR-33a-5p, hsa-miR-6754-3p, hsa-miR-548h-3p, hsa-miR-6817-3p, hsa-miR-145-5p, hsa-miR-378c, hsa-miR-3941, hsa-miR-675-3p, hsa-miR-4693-3p, hsa-miR-3616-3p, hsa-miR-203a-3p, hsa-miR-548d-5p, hsa-miR-106a-5p, hsa-miR-2681-5p, hsa-miR-6825-5p, hsa-miR-374c-5p, hsa-miR-548c-3p, hsa-miR-5696, hsa-miR-378d, hsa-miR-3620-3p, hsa-miR-126-5p, hsa-miR-520c-3p, hsa-miR-6818-3p,
hsa-miR-6765-3p, hsa-miR-373-5p, hsa-miR-3908, hsa-miR-6504-3p, hsa-miR-4252, hsa-miR-567, hsa-miR-17-5p, hsa-miR-1260b, hsa-miR-548h-5p, hsa-miR-6855-3p, hsa-miR-30b-5p, hsa-miR-378h, hsa-miR-4638-3p, hsa-miR-6808-5p, hsa-miR-8089, hsa-miR-4797-5p, hsa-miR-297, hsa-miR-128-3p, hsa-miR-191-5p, hsa-miR-4758-3p, hsa-miR-372-5p, hsa-miR-548e-3p, hsa-miR-6873-5p, hsa-miR-4795-3p, hsa-miR-559,
hsa-miR-548az-3p, hsa-miR-3606-5p, hsa-miR-518c-5p, hsa-miR-4768-5p, hsa-miR-99a-5p, hsa-miR-7111-5p, hsa-miR-30a-5p, hsa-miR-3924, hsa-miR-942-3p, hsa-miR-126-3p, hsa-miR-4742-3p, hsa-miR-381-3p, hsa-miR-7111-3p, hsa-miR-200c-3p, hsa-miR-603, hsa-miR-375-3p, hsa-miR-4495, hsa-miR-6869-3p, hsa-miR-5591-3p, hsa-miR-548as-5p, hsa-miR-3175, hsa-miR-320a-3p, hsa-miR-6771-3p, hsa-miR-4632-5p, hsa-miR-544a,
hsa-miR-5692b, hsa-miR-4306, hsa-miR-7-5p, hsa-miR-6804-3p, hsa-miR-1468-3p, hsa-miR-548ap-5p, hsa-miR-6764-3p, hsa-miR-3681-3p, hsa-let-7d-5p, hsa-miR-302a-3p, hsa-miR-4709-3p, hsa-miR-4671-3p, hsa-miR-4487, hsa-miR-422a, hsa-miR-664b-3p, hsa-miR-6133, hsa-miR-92a-1-5p, hsa-miR-1238-3p, hsa-miR-193a-3p, hsa-miR-4513, hsa-miR-548f-3p, hsa-miR-7847-3p, hsa-miR-320e, hsa-miR-616-5p, hsa-miR-548bb-3p,
hsa-miR-1343-5p, hsa-miR-3646, hsa-miR-548j-5p, hsa-miR-6867-5p, hsa-miR-454-5p, hsa-miR-6872-3p, hsa-miR-382-3p, hsa-miR-615-3p, hsa-miR-532-3p, hsa-miR-548bb-5p, hsa-miR-221-3p, hsa-miR-188-5p, hsa-miR-495-5p, hsa-miR-382-5p, hsa-miR-548f-5p, hsa-miR-6840-5p, hsa-miR-22-3p, hsa-miR-6824-3p, hsa-miR-21-5p, hsa-miR-942-5p, hsa-miR-136-5p, hsa-miR-4524a-3p, hsa-miR-25-3p, hsa-miR-122-5p, hsa-miR-106b-5p,
hsa-miR-146a-5p, hsa-miR-3065-5p, hsa-miR-135a-5p, hsa-miR-5582-3p, hsa-miR-892b, hsa-miR-5699-5p, hsa-miR-5196-5p, hsa-miR-302b-3p, hsa-miR-92a-3p, hsa-miR-214-3p, hsa-miR-3662, hsa-miR-574-3p, hsa-miR-7845-5p, hsa-miR-15b-5p, hsa-miR-369-3p, hsa-miR-199a-3p, hsa-miR-125b-5p, hsa-miR-8060, hsa-miR-548g-5p, hsa-miR-548w, hsa-miR-6785-5p, hsa-miR-6769b-3p, hsa-miR-1323, hsa-miR-548ay-3p, hsa-miR-448,
hsa-miR-590-3p, hsa-miR-3156-3p, hsa-miR-6893-5p, hsa-miR-302c-3p, hsa-miR-296-3p, hsa-miR-1178-5p, hsa-miR-5186, hsa-miR-30d-5p, hsa-miR-5584-5p, hsa-miR-1284, hsa-miR-1-3p, hsa-miR-1228-3p, hsa-miR-3150b-3p, hsa-miR-4467, hsa-miR-1321, hsa-miR-374b-3p, hsa-miR-302b-5p, hsa-miR-4789-5p, hsa-miR-195-5p, hsa-miR-7110-3p, hsa-miR-19a-3p, hsa-miR-507, hsa-miR-301b-3p, hsa-miR-496, hsa-miR-3612,
hsa-miR-495-3p, hsa-miR-7109-5p, hsa-miR-1236-3p, hsa-miR-216a-3p, hsa-miR-6798-5p, hsa-miR-548i, hsa-miR-223-5p, hsa-miR-3120-5p, hsa-miR-330-5p, hsa-miR-224-3p, hsa-miR-548ap-3p, hsa-miR-29b-3p, hsa-miR-33b-5p, hsa-miR-29a-5p, hsa-miR-6879-5p, hsa-miR-130b-3p, hsa-miR-9-5p, hsa-miR-6870-5p, hsa-miR-650, hsa-miR-633, hsa-miR-891a-5p, hsa-miR-5692c, hsa-miR-27a-5p, hsa-miR-196a-5p, hsa-miR-3973,
hsa-miR-6802-3p, hsa-miR-148b-3p, hsa-miR-3155b, hsa-miR-637, hsa-miR-675-5p, hsa-miR-424-5p, hsa-miR-548aq-5p, hsa-miR-4436b-3p, hsa-miR-548ad-5p, hsa-miR-4728-3p, hsa-miR-6812-3p, hsa-miR-124-3p, hsa-miR-194-3p, hsa-miR-24-3p, hsa-miR-548a-5p, hsa-miR-6073, hsa-miR-572, hsa-miR-548ac, hsa-miR-589-3p, hsa-miR-6127, hsa-miR-1285-5p, hsa-miR-5011-5p, hsa-miR-4325, hsa-miR-362-3p, hsa-miR-3613-3p,
hsa-miR-939-5p, hsa-miR-377-3p, hsa-miR-1227-3p, hsa-miR-4258, hsa-miR-218-5p, hsa-miR-3136-5p, hsa-miR-548z, hsa-miR-4298, hsa-miR-670-3p, hsa-miR-550b-2-5p, hsa-miR-4524a-5p, hsa-miR-335-5p, hsa-miR-4282, hsa-miR-6516-5p, hsa-miR-4480, hsa-miR-1276, hsa-miR-8084, hsa-miR-548aw, hsa-miR-3688-3p, hsa-miR-4518, hsa-miR-7843-5p, hsa-miR-4295, hsa-miR-324-3p, hsa-miR-8075, hsa-miR-503-5p,
hsa-miR-6503-3p, hsa-miR-125a-5p, hsa-miR-5193, hsa-miR-378i, hsa-miR-3679-3p, hsa-miR-455-3p, hsa-miR-301a-3p, hsa-miR-1292-3p, hsa-miR-371a-5p, hsa-miR-29b-1-5p, hsa-miR-4716-3p, hsa-miR-4722-5p, hsa-miR-548am-5p, hsa-miR-1207-5p, hsa-miR-378g, hsa-miR-6735-5p, hsa-miR-6811-3p, hsa-miR-138-5p, hsa-miR-548ar-5p, hsa-miR-6130, hsa-miR-331-3p, hsa-miR-7154-5p, hsa-miR-6873-3p, hsa-miR-8055, hsa-miR-548d-3p,
hsa-miR-378e, hsa-miR-6832-3p, hsa-miR-137-3p

microRNA set: positive regulation of protein metabolic process (GO:0051247)
